microRNA set: MROH8
Species: Homo sapiens
Database: miEAA, miRTarBase mature

microRNAs (2):
hsa-miR-222-3p, hsa-miR-335-5p
